Organism: Homo sapiens
Source: miEAA, MNDR precursor

microRNAs (1):
hsa-let-7c

microRNA set: Actinic keratosis
